Pfeiffer syndrome
Xenopus tropicalis, Alliance of Genome Resources disease annotations

An acrocephalosyndactylia that has material basis in mutations in the FGFR1 and FGFR2 gene which results in premature fusion located in skull.

Identifier: DOID:14705
Synonyms: acrocephalosyndactylia type V; acrocephalosyndactyly, type 5; acrocephalosyndactyly, type V; ACS5; ACS V; Noack syndrome
Parent terms: is a autosomal dominant disease; is a acrocephalosyndactylia
Evidence codes: IEA electronic annotation

Associated genes (2):
- fgfr1 (fibroblast growth factor receptor 1): implicated via orthology, IEA based on FGFR1 (Hsa), Fgfr1 (Mmu)
- fgfr2 (fibroblast growth factor receptor 2): implicated via orthology, IEA based on FGFR2 (Hsa), Fgfr2 (Mmu)
